Organism: Homo sapiens
Source: Harmonizome dataset HMDB Metabolites of Enzymes
Set type: metabolite
Association: protein-metabolite associations by manual literature curation
Measurement: association by literature curation

Genes (34):
APOA1 APOA4 APOA5 APOB APOC3 APOE CD36 CEL CES1 CETP CPT1A CPT1B CPT2 DGAT1 DGAT2 LIPA LIPC LIPE LIPF LIPG LPL MGLL MOGAT1 MOGAT2 MOGAT3
MTTP P4HB PLB1 PNLIP PNLIPRP1 PNLIPRP2 PNPLA3 PNPLA4 SLC27A1

Gene list: TG(15:0/22:1(13Z)/18:3(9Z,12Z,15Z))
Link: http://www.hmdb.ca/metabolites/HMDB43359
